PMC10121712-41467 2023 37437 MOESM21 ESM.xlsx-GRN-Down
Homo sapiens, Enrichr library Rummagene signatures

Study: PMC10121712
Set type: gene sets mined from supplementary tables of open-access papers
Resource: https://rummagene.com/

Labelled down (43):
- CCL4 (C-C motif chemokine ligand 4)
- CADM1 (cell adhesion molecule 1)
- KLHL38 (kelch like family member 38)
- HAVCR2 (hepatitis A virus cellular receptor 2)
- LIPH (lipase H)
- CCL18 (C-C motif chemokine ligand 18)
- TNF (tumor necrosis factor)
- SERPINE2 (serpin family E member 2)
- STAB1 (stabilin 1)
- TAGAP (T cell activation RhoGTPase activating protein)
- C1QA (complement C1q A chain)
- CXCL16 (C-X-C motif chemokine ligand 16)
- CABLES1 (Cdk5 and Abl enzyme substrate 1)
- CSF1 (colony stimulating factor 1)
- CCL4L1 (C-C motif chemokine ligand 4 like 1)
- C1QB (complement C1q B chain)
- LAG3 (lymphocyte activating 3)
- CLEC7A (C-type lectin domain containing 7A)
- SALL3 (spalt like transcription factor 3)
- CCL3 (C-C motif chemokine ligand 3)
- HPS4 (HPS4 biogenesis of lysosomal organelles complex 3 subunit 2)
- APOE (apolipoprotein E)
- DNAJB4 (DnaJ heat shock protein family (Hsp40) member B4)
- CTSL (cathepsin L)
- CEBPB (CCAAT enhancer binding protein beta)
- CCL2 (C-C motif chemokine ligand 2)
- CCL4L2 (C-C motif chemokine ligand 4 like 2)
- TENT5C (terminal nucleotidyltransferase 5C)
- LDHB (lactate dehydrogenase B)
- ATF3 (activating transcription factor 3)
- BHLHE41 (basic helix-loop-helix family member e41)
- TSPAN7 (tetraspanin 7)
- CTSD (cathepsin D)
- CCL3L3 (C-C motif chemokine ligand 3 like 3)
- CTSV (cathepsin V)
- PTMS (parathymosin)
- CCL3L1 (C-C motif chemokine ligand 3 like 1)
- C3AR1 (complement C3a receptor 1)
- KDR (kinase insert domain receptor)
- PTGFRN (prostaglandin F2 receptor inhibitor)
- NPL (N-acetylneuraminate pyruvate lyase)
- ADAMTS1 (ADAM metallopeptidase with thrombospondin type 1 motif 1)
- LY96 (lymphocyte antigen 96)
